Set: PMC6547541-13059 2019 1713 MOESM2 ESM.xlsx-Clo UP-Unnamed 22
Species: Homo sapiens
Database: Enrichr library Rummagene signatures
Study: PMC6547541
Set type: gene sets mined from supplementary tables of open-access papers
Resource: https://rummagene.com/

Labelled up (67):
RTL5, NRG3, KLHL24, TMEM175, PKD1, TMEM63C, IFI27L2, TNF, SAA2, PF4V1, VWC2L, CARMIL2, RAP1GAP2, NPAS3, SNCG, SLC8A2, RAB38, UMPS, MAPK8IP2, RGS11, MLXIPL, SAA1, KCNN3, RGS9, SOX4,
SOBP, SV2A, PRKD1, TMEM145, CARMIL1, PPFIA3, STMN3, MTSS2, RUFY3, HLA-DQB2, RIMBP2, RAB26, KCNJ11, TXK, SLC12A5, MCM5, SLC25A5, LHFPL5, OSGIN1, RIC3, SCHIP1, PF4, NR6A1, IFI27, HLA-DQB1,
VTA1, SDHB, VEGFB, XYLT2, PHF1, RASSF9, ZKSCAN3, ZFYVE21, TSPAN2, TMOD1, PSD, USP2, TNK2, SH2D3C, ZKSCAN4, IFI27L1, LYG2
